Cell type: Mesenchymal stem cell, Fetal liver
Species: Homo sapiens
Database: CellMarker 2.0
Cell Ontology: CL:0000134
Papers: [Isolation, culture and multipotent differentiation of mesenchymal stem cells from human fetal livers]. Zhonghua gan zang bing za zhi = Zhonghua ganzangbing zazhi = Chinese journal of hepatology 2004 (PMID 15619334)
Tissue: Fetal liver
Condition: normal

Marker genes (6):
- BSG (basigin (Ok blood group)): reported as CD147; experiment (PMID 15619334)
- CD34 (CD34 molecule): experiment (PMID 15619334)
- CD44 (CD44 molecule (IN blood group)): experiment (PMID 15619334)
- HLA-DR: experiment (PMID 15619334)
- PTPRC (protein tyrosine phosphatase receptor type C): reported as CD45; experiment (PMID 15619334)
- THY1 (Thy-1 cell surface antigen): reported as CD90; experiment (PMID 15619334)
